Phenotype: abnormal otic pit morphology
Species: Mus musculus
Database: Mouse Genome Informatics, Mammalian Phenotype annotations of single-gene genotypes
Description: any structural anomaly of the pair of depressions of thickened otic placode epithelium, that further develops into the otic vesicles
Identifier: MP:0011172
Synonyms: abnormal auditory pit morphology
Parent terms: is a abnormal craniofacial development; is a abnormal ear development
Child terms with annotated genes: absent otic pit (1)

Genes whose perturbation gives this phenotype (2):
- Folr1 (folate receptor alpha): Folr1<tm1Fnn>/Folr1<tm1Fnn> PMID:10508523
- Vangl2 (VANGL planar cell polarity 2): Vangl2<Lp>/Vangl2<Lp> PMID:6650116

Further genes annotated to more specific terms (1):
- Ovol2 (ovo like zinc finger 2)
